Organism: Homo sapiens
Source: Harmonizome dataset COMPARTMENTS Text-mining Protein Localization Evidence Scores
Set type: cellular component
Association: protein-cellular component associations from automated text-mining of biomedical literature
Measurement: association by text-mining

Genes (532):
CD4, PML, HBE1, CCR5, SP100, MX1, IFNA1, KRAS, ARPP21, TP53, ATM, ATRIP, MRE11, COLQ, RAF1, APOBEC3G, RIGI, TLR3, RAD50, CXCL10, IRF3, TAT, HSPA8, TNF, ACKR1,
PRKN, STN1, CCL3, IFNA2, UNG, CCND3, DAXX, DDB1, ERVW-1, IL2, CD38, CARTPT, RPA2, STAT1, TLR7, SH2D3A, NUCLEOLIN, GSTA3, GSTA2, GSTA4, GSTA1, PPIA, RNASEL, SH2D3C, BST2,
HLA-B, MAVS, DDX19B, CCL5, PSIP1, HLA-A, TRIM5, IRF7, ACOT1, BCKDHB, DUT, ISG20, EIF2S1, PRF1, IL6, IFNB1, CCL2, ZNF350, STAT2, TERT, CCNT1, CD209, CSF2, ISG15, IL10,
TLR9, IL7R, SAMHD1, GYPC, HLA-C, OAS1, CUL5, CDK4, IL1B, CD79A, CDK9, DICER1, EFNA5, GLB1, IFIT1, IFIT2, USP18, CXCR3, CD27, SOS1, CCR7, IFNL3, MYD88, DNAJB1, TNFSF10,
FOXP3, CCL4, TICAM2, TLR2, CXCL8, CDA, ICAM1, HCK, FASLG, CD40LG, IRF1, HCFC1, HLA-E, TNKS2, CD69, CD46, CD81, CD3D, IFITM3, NFKBIA, NTSR1, PDGFB, AKT1, GZMB, APOBEC3D,
PGM3, CDK2, GZMA, CXCR4, PPP1R15A, CCL4L2, IL24, CCL13, CCL4L1, CD86, FKBP9, IFNAR2, HBZ, FKBP6, CASP3, FKBP7, CTLA4, FKBP3, CREB1, IFITM1, CD276, IFNA17, IL4, PTBP1, ACBD3,
PVR, TLR4, KIR3DL1, PCBP2, ATG5, CD40, PLP2, SRC, ICAM3, IL18, FAM111A, BEAN1, BECN1, SIX3, TBK1, TLR8, AGO2, CD34, CXCL9, CD80, NADK, GOT1, SMARCA5, LCK, JUN,
IL15, IFNAR1, FKBP10, DHX58, FKBP5, FKBP2, XPO1, CDSN, ILF3, SRSF1, CENPV, ZCCHC7, DDB2, TNKS, CTRL, IFNA21, KNTC1, IRF9, RNASEH2A, IL1A, MMP11, SH3BP5, CCR2, IFIT3, IDO1,
PTGS2, CREBBP, PPIG, MSH3, IL7, ALB, MSH2, KLRC1, TRIM22, SOCS3, GOT2, CD68, HSPA4, CCR3, C1QTNF12, POLR3GL, ATAD2, WASH7P, WASH6P, STAT3, WASHC1, IL17A, IFNL2, CXADR, IFI35,
TSPO, TRAF6, B3GAT1, GPR15, RCOR1, CXCR2, RAG2, KIR2DL2, ZNF134, TBC1D22B, EEF1AKMT2, TOR3A, ANKRD30A, NXF1, ZNF17, ACE2, EIF4G1, BAX, CLEC4M, MOV10, CDKN1A, MTOR, ELOC, LIG4, TCF3,
RELA, PPBPP1, USH2A, WARS1, TGFB1, IFI16, PASD1, HSP90AA1, ZNF35, METTL9, TAX1BP1, LGALS4, PSMD4, STING1, PCNA, TNFRSF1A, RALA, IL18BP, EIF4EBP1, NECTIN1, PABPC1, RTRAF, PALS2, B2M, MED11,
TNFRSF14, SLC5A5, TRIM25, PTPN2, OSBP, RAD9A, KLRD1, BATF, C1QBP, DDX6, CASP8, G3BP1, CD83, RXRA, IFNL1, HDAC1, LAMP1, ITGAM, H2AX, PIP, CCR6, IFIT1B, SLPI, CBLL1, TYK2,
TSG101, CD19, CPSF1, FASN, IL2RA, AGFG1, CXCL1, HEXIM1, KPNA2, NELFCD, TNPO3, NFIC, ERN1, RNF26, TOPBP1, BCL2L1, KPNA5, DEFB1, PELI1, MRPL1, FURIN, LTA, UNC93B1, NOS2, TMEM11,
MIR223, CUL2, ATF5, RAD51, RIPK1, NLRX1, SP1, JAK1, TRAF3, NFIA, BIRC5, ELOB, FKBP4, CHEK1, ACTG1, FKBP8, UBP1, DNAH8, UPRT, CDKN2A, IL12RB1, MDK, TYMS, COPS6, LMNA,
CDK1, RAB18, MGAM, CD52, ZNF175, PDZK1IP1, LAMTOR5, CXCL2, ANP32B, PILRA, CCL22, HNF1A, NCAM1, HNRNPM, REXO2, SHE, KDM1A, TRIM62, AP1M2, DDX5, APOBEC3B, CXCR5, IL22, AP2M1, RFC1,
PTPA, ANXA5, PPP2R3C, HNRNPUL1, AGO1, KAT2B, TAOK3, LGALS9, LGALS7, APOBEC3H, USP7, MSH6, KIR3DL2, LIG1, CAMKV, CCR1, EIF4E, CD74, KHSRP, CDT1, FAIM, IFNG, NFIX, PPP1CA, PID1,
TBC1D22A, XRCC6, CD160, SCARB1, SRY, LIG3, TOP2B, PI4KB, ABHD2, RETREG1, IL23A, EIF2AK2, TNFRSF1B, ATF6, TRIM15, AHCY, C11orf40, TRIM56, CDK6, CARD17P, MANEA, KLRK1, PRAMEF20, XBP1, EIF2AK4,
REV3L, PCBP1, DDX3X, DTYMK, RMND5A, PDE6D, YY1, TIA1, ZCRB1, NDRG3, HNRNPC, RAD51D, TBX21, ATRX, APOBEC3C, ZBED1, NAIF1, MDM2, DDA1, PRMT6, FGL2, APOBEC4, CIITA, BMAL1, SLC10A3,
CCL21, PAK2, MAP3K2, CCL19, CLEC4C, KLK10, RBPJ, ZNF185, NMT2, ADA, PPIB, OASL, MANEAL, ANOS1, ZNF165, SQSTM1, TNK1, MED27, SFTPD, MX2, CWC15, CCNB1, NUPR1, DNTT, DEFB4A,
XPO5, MAPK8, HNRNPDL, HDAC9, PI4KA, SIGLEC7, PPP6R1, CASP7, PDLIM7, ASCC3, EP400, RAD52, MRAP, CXXC5, F2, CCL8, TMC6, DDX56, SAV1, MKNK1, POLA1, HNRNPK, IFNA8, DDX1, DCAF1,
LILRB1, CR1, LSM1, SERPINA4, CCL7, TRIM69, CD70, INS, CD1D, PDLIM5, PPP6R3, ZHX2, SZRD1, NRBP1, DCT, CXCL12, PDCD1, NAGS, S100A8, UBXN1, RP9, NFIB, GPR183, NECTIN2, EGFR,
TLR10, IL3, CCND1, CISH, CXCL11, MYBL2, REL

Gene list: host cell part
Any constituent part of a host cell. The host is defined as the larger of the organisms involved in a symbiotic interaction. (Gene Ontology, GO_0033643)
